# ZIC3 (Zic family zinc finger 3)

Organism: Homo sapiens
Source: TFLink, small-scale evidence

Targets (1):
- NPPA (natriuretic peptide A): inferred by curator [TRRUST]; PMID 17468179, 29087512
